Organism: Homo sapiens
Source: Gene Ontology annotations
Aspect: biological process
Evidence codes: IDA direct assay

Genes annotated directly (2):
- AQP1 (aquaporin 1 (Colton blood group)): involved in, IDA PMID:12172703; IDA PMID:12745312; IDA PMID:7491270; IDA PMID:8584435; 1 more
- AQP2 (aquaporin 2): involved in, IDA PMID:8584435

GO term: cellular response to mercury ion
Any process that results in a change in state or activity of a cell (in terms of movement, secretion, enzyme production, gene expression, etc.) as a result of a mercury ion stimulus.
Identifier: GO:0071288
Synonyms: cellular response to mercuric ion; cellular response to mercury
Parent terms: is a response to mercury ion; is a cellular response to metal ion
